# kinase regulator activity

Organism: Arabidopsis thaliana
Source: Gene Ontology annotations
Aspect: molecular function
Evidence codes: IDA direct assay

Modulates the activity of a kinase, an enzyme which catalyzes of the transfer of a phosphate group, usually from ATP, to a substrate molecule.

Genes annotated directly (1):
- PYR1 (Polyketide cyclase/dehydrase and lipid transport superfamily protein): enables, IDA PMID:19407142

Further genes annotated to more specific terms (108):
CYCD6;1 CYCB1;4 KRP6 AT4G22860 AT5G62240 CYCD7;1 CYCB2;1 CYCB1;5 AT4G00810 CYCB1;3 AT5G37478 AT5G15510 CYCA3;1 AT4G17270 AT4G11990 CKB1 ICK6 AT2G03410 CYCA3;4 CKB3 CYCD5;1 AT5G20440 CYCT1;1 ICK3 MKP2
AT2G28060 CYCJ18 AT2G32710 MAKR3 CYCB1;1 AT4G10730 AT5G48630 CYCT1;2 AT4G16360 CKS2 AT1G79640 AT4G19045 AT1G53163 AT5G24510 CYCA2;3 CYCA2;1 ICK1 AT5G14720 AT5G48640 CYCB2;2 CYCB2;4 AT5G20430 ABI2 AT5G47700 RCY1
CYCA1;2 AT1G20590 CYCD3;1 AT1G01100 PDK1 AT1G23700 ATG13 AT2G15270 CYCD4;2 MKK9 MAKR1 CAK4 AT4G14480 KING1 ILA AT3G01015 CYCA3;3 AKINBETA1 SNF4 CYC1BAT AT5G47540 AT3G15250 SDS CYCA1;1 RWP1
CYCT1;4 AT4G38810 CYCA2;4 AT5G44270 ICK5 CYCA3;2 AT3G18770 CYCT1;3 CYCD2;1 CYCD4;1 AT5G45190 AT4G24100 TPX2 AT5G07170 CYCD3;3 AT1G70430 MOB1-like CYCB3;1 CYCD1;1 CYCD3;2 CKB4 FUT11 BKI1 CKS1 CYC3B
KRP2 MAKR4 CKB2 CYCB2;3 CYCH;1 SIM J3 GLB1

Identifier: GO:0019207
Parent terms: is a enzyme regulator activity
Child terms with annotated genes: acetylglutamate kinase regulator activity (1); kinase activator activity (39); kinase inhibitor activity (20); protein kinase regulator activity (102)
